microRNA: hsa-miR-193b-5p
Species: Homo sapiens
Database: DIANA-TarBase v9

Targets supported by HITS-CLIP (287):
ACIN1 ADCY9 AGGF1 AKAP11 AKT1S1 ANKAR ANKIB1 AP3B1 APOOL APPBP2 ARFGEF2 ARHGAP21 ARHGAP26 ARL4C ATG2B ATG7 ATP13A1 ATP1A1 ATP2B4 ATP9A ATRX BAHD1 BAZ2B BCAS3 BCKDHA
BEX3 BLTP2 CACNA2D1 CCDC142 CCDC6 CCT8 CDC42BPA CDC42SE1 CDCA7 CERS2 CHD3 CHD4 CIAO2A CKAP5 CLIP3 CNOT11 COL12A1 COX6C CPSF6 CTDP1 CTPS1 CTSD CTTN CUL2 CYB5R5
DAP3 DDB1 DDOST DENND2C DIP2B DLGAP4 DNMT3A DPP9 DSP DYNC1LI1 E2F3 EEF1B2 EFNA1 EGFR EHBP1L1 EIF1 EIF2AK3 EIF2B1 EIF3H EIF4G2 ELAPOR2 EMSY ENSG00000260836 ENSG00000281593 ENSG00000282034
ENSG00000285000 ENSG00000285238 EPHB4 EPS15 ERF FAM120A FAT1 FBXO11 FBXW2 FERMT2 FMNL2 FOXK2 FRYL G3BP1 GARS1 GAS1 GATAD2A GBA1 GDI2 GLS GMIP GOT1 GRHL1 GRK2 H3C7
HELZ HERC4 HIPK3 HP1BP3 HS6ST2 HSP90AA1 HSP90AB1 IFFO2 IFIH1 INPP5A IQGAP1 JADE2 JDP2 KDM3A KIF13B KLHDC10 KLHL20 KMT2A KMT2D LAMC1 LMBR1 LRRC42 LURAP1L LYSMD1 MAN1A2
MAP1LC3B2 MAPK3 MAPKAPK5 MARCKS MATR3 MBD6 MED13L MKNK2 MLEC MLH1 MRPL14 MRPL22 MRPS35 MSL2 NCOA3 NIPBL NRBP1 NRP1 NSD1 NUCKS1 NUMA1 NXF1 OGDH OGT PAF1
PAPOLA PARD3B PCDHGA1 PCDHGA10 PCDHGA11 PCDHGA12 PCDHGA2 PCDHGA3 PCDHGA4 PCDHGA5 PCDHGA6 PCDHGA7 PCDHGA8 PCDHGA9 PCDHGB1 PCDHGB2 PCDHGB3 PCDHGB4 PCDHGB5 PCDHGB6 PCDHGB7 PCDHGC3 PCDHGC4 PCDHGC5 PCNX3
PGBD1 PIK3R1 PKP3 PLXNB2 POLDIP2 POLE PPIP5K2 PPP1R13B PPP4C PRAG1 PRMT9 PRR12 PRRC2B PSMB4 PTGR3 QRSL1 RAB33B RABL6 RAD23B RAF1 RBM25 RBM27-POU4F3 RBMS1 RBPMS RICTOR
RIMOC1 RNF40 ROBO1 RPL11 RPL32 RPL35 RPS17 RPS2 RSF1 RSU1 RYR2 SCAF11 SEPHS1 SET SETD1B SETD2 SHC1 SHH SLC1A1 SLC2A3 SMURF1 SORBS3 SP2 SQLE SRCAP
SSH1 STIM2 SULF2 SUZ12 SYNRG TANC2 TASOR TAX1BP1 TBC1D14 TBL1XR1 TEAD3 TES TFAP2C TFB1M TGIF2 TJP1 TLK1 TM2D3 TMEM69 TOP1 TRIM33 TRIM37 TRIP11 TRRAP TSC1
TSKU TSLIG2 TTN TUBB4B TXLNG UBN2 UBR3 ULK2 URB2 VANGL1 VIRMA VPS13B WBP11 WDR19 WDR26 WDR44 WDR47 WEE1 XPNPEP3 XPO4 XPR1 YLPM1 YTHDC1 ZC3H11A ZMYM3
ZNF180 ZNF267 ZNF385A ZNF414 ZNF462 ZNF485 ZNF595 ZNF609 ZNF708 ZNF736 ZNF85 ZNRF2

Targets supported by HITS-CLIP, PAR-CLIP (74):
NAV2 PPP1R8 OPA1 CAP1 NFIB IGF1R BIRC6 ILF2 ZBED6 REV3L INSR SP1 ZFHX3 APLP2 LARP1 YWHAE CIC NAA50 MTPN QSER1 WDR1 ADAM10 XRCC5 SPRED2 TPT1
CHORDC1 UBTF EP300 CALM2 DDX21 PRPF8 ENO1 CTC1 PKM SIX4 PRRT1 UHMK1 CANX ILF3 RBM27 UBQLN1 NUP98 ASH1L DHCR24 ZNF138 ZNF92 SOCS3 KAT6A HNRNPDL HEATR1
USP36 TOP2A SF3B3 ZWILCH NFE2L2 EIF1B SREK1 COL1A1 PDE3A TET2 HIPK2 PICALM SDC1 USP10 GPI ZNF680 TMSB10 AGO4 USP7 MAT2A MAML1 ELOVL5 FHIP2A PHF12

Targets supported by PAR-CLIP (880):
PHKB, SEH1L, STIP1, DNMBP, PHLDB2, BFAR, PPP1R15B, AK4, MSH6, RANBP9, INTS6, ERGIC1, PTER, PNPLA4, ZMIZ2, USP34, IGF2BP2, SMARCC1, NUP210, HDAC5, MIMS1, PPP4R3A, EZR, CLDND1, ZBTB38,
FCHSD2, ALG10B, CRYBG3, SMC1A, ATP2A2, BNIP1, R3HDM2, VEGFA, RRP8, RPRD2, NUP58, FOXK1, ZNF253, FAM120C, ZNF146, CBX6, EGR4, AFTPH, CHST15, CS, PITX1, DENND1A, PTCH1, NPAT, PIGB,
BRK1, ACTR2, KAT2B, MED13, RNF138, ZNF503, NUCLEOLIN, PRDX1, ANKRD11, WDR46, KMT2E, CCT3, DUSP22, GPR157, KLF9, HOOK1, OXR1, CUX1, SPOPL, ANO6, ZBED5, PLEKHA2, SLC14A2, REL, GNB1,
ZBTB1, ZNF616, URI1, MT-ND4, INSIG1, ZEB1, RBM12, RAB8A, FAM111B, ANKRD46, FRAT2, LARP4B, ZNF117, CORO1C, BCL6, NCOA1, PTAR1, ZFPL1, EIF4G1, CALR, PAX5, MAN1A1, PANK3, BLTP1, SLC38A2,
OLR1, UTP4, H3C6, MKI67, CKAP2L, DNAJB12, GABARAPL2, TRIO, PSMB2, TCF20, LINC03040, PAICS, AEN, FAM241A, MBNL1, MAMLD1, DFFA, HNRNPF, CD53, NALF2, KIAA1586, WASHC5, PDE4B, BTBD3, PCNP,
PRMT5, ZFR, CSRP1, CEMIP2, DHX29, ZNF724, MGAT4B, RTL10, TAOK1, CLOCK, SON, CSE1L, FBRS, RAI1, IKZF2, XRN1, MYLIP, ZNF143, ATOSA, FHDC1, TNIK, EIF2AK1, CDC40, BMPR2, PAXIP1,
GLYR1, MTOR, ATE1, ZFAND3, HIVEP1, CMTR2, TSEN2, EIF5, IPO8, MYL6, UQCR11, MTERF1, PAN2, TMC5, ZNF546, UTP14A, NHLRC2, DCP1B, RNFT2, NSD3, LMNB1, EFCAB14, SUPT16H, EHMT2, COLEC12,
ARPP19, MLXIP, ANXA7, UBE2K, SLCO3A1, ELAVL1, ODC1, ATRN, RASSF5, FOXN2, ZNF33A, LATS2, ZNF426, DDHD2, UFC1, DNAJB4, CEP68, ATF4, PTGES3, SERTAD2, YTHDF3, MYBL1, TSC22D4, ETV1, UBA6,
TICAM1, GNA11, RNGTT, RMND5A, CNOT6, RAB18, TRIM24, TLE2, TXN, STK38, RSL1D1, GBP2, ABHD2, KATNBL1, NLK, LMNB2, MAP1A, GUK1, ASAP1, ISOC1, ZNF506, EMP1, CPEB2, NFX1, ZNF318,
MFAP1, LYPLA1, NCR3LG1, CPNE1, VAC14, IQCB1, MAP2K1, ZBTB18, WDR91, RREB1, CSNK1G3, PTP4A2, ZNF675, THUMPD1, ERCC6, ZFYVE26, DCBLD2, SBNO1, RGS2, FAM32A, MBTD1, CCR1, TTC1, DTL, DIPK2A,
MRPL49, AARS1, OAS2, SWT1, KDM2A, HMGXB4, ADRB2, TCF4, LPCAT1, ADNP, NFIC, NMT1, CD200R1, GRAMD1A, DTX3L, ZNF800, TTI1, SPIN1, USP22, KLF10, FBXO28, ATF7IP, SCAF1, STARD4, CNIH1,
DCP1A, FZD2, HUWE1, SF3B4, SLK, DOLPP1, MTF2, BTBD1, TOMM20, FLVCR2, POLR2C, ZNF281, POC1B-GALNT4, REST, ZNF121, ZNF354B, RARA, CD59, MKRN1, GNAS, SCARB1, ZNF124, OR7G1, MVD, JMJD1C,
FGD6, ARCN1, KEAP1, SH2B3, KLHL15, PGD, SLC6A1, UVRAG, EPRS1, MT-CO1, MYO6, NACC1, HIVEP2, SLC25A13, ZNF576, DDX39B, ZNF772, MSL1, TEAD1, SLC25A32, MSANTD3-TMEFF1, DEPDC1, RYBP, TTC27, CELF1,
ZFP30, PMAIP1, B4GALT6, RTTN, LRPPRC, MYCBP2, OR9A4, ATP11B, AHRR, METTL5, KDM5B, ANXA5, PTGER4, NFATC4, CNDP2, GSPT1, ZBP1, LCLAT1, STARD7, CEP350, PARP4, MAP3K2, ZNF431, HMG20A, FANCF,
CXXC5, TMED10, BRPF3, PPM1G, PAQR3, DNAJA2, RERE, ENTPD1, FZD3, GADD45A, NPTN, EXOC5, STK4, SIK1, TBL1X, RC3H1, REPS1, IRF4, GOLGA3, GSE1, VAMP2, RRAGC, LOXL2, HROB, SH3PXD2A,
ANKRD42, YWHAB, CPSF7, SMIM13, GPRC5A, TOB2, CLIP1, NCOA2, DDI2, SRSF1, MT-CYB, RBM38, SLC39A14, HOMEZ, DUSP16, ZNF439, BRD10, UBXN7, CHD7, GBF1, OGFR, TMED7-TICAM2, CRKL, EXOSC10, H4C3,
GPR161, WDR43, EXOC2, RSPRY1, FASTKD1, USP37, ZNF627, LATS1, RNF167, GATM, ZDHHC3, PIANP, TMEM263, ZNF678, RELN, MARK3, C2CD5, ROR2, CARHSP1, KRR1, HASPIN, ABI3BP, HNRNPA0, MED14, ADRA2A,
CNOT4, NCOR1, KHNYN, MAZ, OCRL, UBE2D3, TTL, C5orf15, BTD, ARL6IP6, NOL6, OSBPL9, IFNAR1, RFX7, ZNF432, PPP2R2A, DUSP14, ZFP91, FCF1, AHNAK, DDX23, TUBB, FGD4, VPS4B, GTF3C4,
GIGYF2, MBNL3, RAB5C, KDM5C, ARHGEF6, ZNF714, RANGAP1, CCT2, HSPA5, EPSTI1, SACK1D, TAB2, PPP1R10, ACVR2B, KMT2B, YIPF6, MPC2, XPO7, VPS35, VAMP3, PIGT, BAIAP2L1, EEF1G, TICRR, MED28,
MAP3K9, PCBP1, LOC128125822, UBE4A, PELP1, TNIP1, GK5, MRI1, TMCC1, MACO1, ASPM, KIF21A, MDM2, RPS6KA1, FAM193A, ABCA1, CKAP2, ATG12, SCYL1, HERPUD1, RAB3GAP2, PLEKHF2, SRPRA, ETS2, TTC17,
MAML2, WASL, DENND4B, ZNF254, PURA, BIRC2, CDK6, ARL8B, ZNF451, BUB1, RBM5, PIP4K2A, PUS10, CXCR4, POU2AF1, HAUS2, PCNX1, CCR7, NR1I2, COQ3, H2BC4, MT-ND5, MPHOSPH10, TFCP2, FSTL5,
CARS1, ANKRD50, MT-ND2, BRMS1L, TNRC6A, RELCH, ZNF587B, POP7, SLC30A7, MYO1F, TACR2, ARID1A, BACH2, MED1, KPNA1, KIAA0232, CNOT12, LSM14B, AFF4, CSTB, CYFIP2, PPAN-P2RY11, BUB3, SF1, RAD54L2,
SLC11A2, SPTAN1, TFIP11, METTL1, DKK1, GRID2IP, ERRFI1, CDH8, CASP2, DNTTIP1, NUFIP2, LTAP1, KIF5B, RMC1, UBE2E1, PALM2AKAP2, LACTB2, PGBD4, CBX5, ZNF676, TOR1AIP2, ANKRD28, ARID4B, MRPS7, LIMA1,
SLC4A1AP, SREBF2, PPIB, SEC31A, PDCD1LG2, SLC39A10, SLC10A7, MT-ND1, SETD5, IFI30, HLCS, CDK12, SIKE1, GGNBP2, OAS3, RNF214, KPNB1, ZFP36L1, SMAD5, HMGCR, GATAD1, MMD, ERCC3, ZHX3, CEBPZOS,
KIF15, CD4, BBS7, TACC3, PSAT1, NAB1, GSK3B, NR4A1, PLAA, MGA, HNRNPUL1, ACBD5, MRPL47, COMMD9, PLAG1, TMF1, ZNF182, EDEM3, TRAM2, DYRK1A, KBTBD2, AHI1, TNRC6B, BPIFA2, ANKDD1A,
TM9SF2, RBBP9, RANBP10, EHD4, BTG3, SNX11, CCDC25, ITPRID2, HOXC11, HIPK1, ZNF107, PWP2, ONECUT2, PTCD2, STOM, UBE2D1, KDELR1, SHOC2, BCL7A, PFAS, ZBTB44, ANXA11, PFN2, RPS14, PAFAH1B2,
CSNK2A1, ZFP36, B4GALT5, CPT1A, CCR5, LAPTM5, COTL1, ASMTL, SHCBP1, ZC3HAV1, DEGS1, NONO, SESN3, PEG10, PPA1, DUSP5, CHD9, KMT2C, EFNA3, SOS2, TMEM50B, KANSL1, ZNF706, ATP13A3, SPATS2L,
CABIN1, CAPRIN1, CDKL3, PLK2, MED26, EIF5A2, MBD4, ANXA6, SAMD1, MDM4, USP38, CDKL5, AGO2, MDC1, SEPTIN2, SGPP2, PEA15, AMER1, PXDN, TRAPPC1, FBXO42, RORA, ZNF687, POMK, SDCBP,
POU2F1, NOSIP, PTPN12, ERGIC2, JMY, IL6R, HEXB, ENTREP1, MYH9, TPP1, ZNF43, H2BC5, C5orf22, MTCL2, TPBGL, WBP2, PPP3R1, JUNB, ORAI1, VCP, GGCX, TRMT10B, MTHFD2, ARL5B, PPP1R12A,
SCRIB, MRPS31, PIEZO1, RANBP2, SRRM2, SCAF4, CNOT7, NUCB1, PIAS4, TGFBRAP1, SKP1, BCL2, SRRM1, MAP7D2, CSNK1G1, WIZ, HACD4, CDKN1A, LGR4, DAG1, RFK, ARID5B, ZNF691, ZNF292, FBXO33,
VPS13C, DCAF16, UBE2R2, BBX, ZNF213, RABGAP1, NETO2, RGS16, OTUD1, BAZ2A, GCN1, MACC1, HNRNPU, ST3GAL1, ESF1, NUP188, COPZ1, USP31, GRSF1, NIN, CPNE8, NFAT5, TRIP6, PRIMPOL, ZNF730,
ASF1B, EPB41L3, ZNF791, SLC4A7, USP18, FOXP2, DERL1, JPH1, PRPF38B, DIMT1, TAF6, TRIB1, DRAXIN, NRN1, ETNK1, VAPB, ABHD17B, UBE3A, ATXN2L, SEC24A, BET1, AVL9, ZNF41, STAMBP, FAM120AOS,
MSI2, MARCHF7, POFUT1, FOSL2, SRSF4, COX15, RRP36, ZNF681, SETDB1, CD46, UQCRC2, BTG2, IDE, PLPP1, FAH, EIF4ENIF1, PJA2, PEDS1, PALS2, HPS6, ZNF732, MOB1A, COL19A1, ANAPC16, AGFG2,
ATAD2, TUT4, SEPHS2, TGFBR3, UBR7, ELOA, FNIP1, LIN7C, ZNF567, JARID2, TPGS2, SEC16A, SELENOI, GXYLT1, NADK, STC2, MCM5, STAU1, ZNF664, SETD7, MYOF, UBA2, EIF5B, TTBK2, RBAK,
EIF2D, GLCCI1, ERCC6L, GLUD2, MGAT5, MT-ATP8, ASB6, EML4, DNAJC25, CDKN2A, ZNF484, TYMS, UGT2B4, TP53INP1, ENSG00000285404, PPP2R5A, POU4F3, ZNF200, SACS, IGF2R, NOVA2, NRP2, CCNT2, SSR3, ESS2,
DUSP4, CLTC, PURB, ELF1, SYNCRIP

Targets supported by PAR-CLIP, qCLASH (1):
- COPB1 (coat protein complex I subunit beta 1)

Targets supported by qCLASH (5):
- ENSG00000259529
- H1-4 (H1.4 linker histone, cluster member)
- IRS2 (insulin receptor substrate 2)
- PABPC4 (poly(A) binding protein cytoplasmic 4)
- UBE2O (ubiquitin conjugating enzyme E2 O)
